Disease: Hepatomegaly
Species: Mus musculus
Database: Rat Genome Database disease ontology annotations
Description: Enlargement of the liver.
Identifier: DOID:9005369
Synonyms: Enlarged Liver
Parent terms: is a liver disease; is a Hypertrophy
Child terms with annotated genes: Stomatin-Deficient Cryohydrocytosis with Mental Retardation, Seizures, Cataracts, and Massive Hepatosplenomegaly (1); Lui-Jee-Baron syndrome (1)
Evidence codes: EXP inferred from experiment; IAGP association of genotype and phenotype; IDA direct assay; IEP expression pattern; IMP mutant phenotype; ISO sequence orthology

Genes annotated directly (145):
- A1bg (alpha-1-B glycoprotein): ISO from CTD PMID:28108177
- Abca1 (ATP-binding cassette, sub-family A member 1): IEP PMID:25217640
- Abcb11 (ATP-binding cassette, sub-family B member 11): ISO from ClinVar PMID:25741868
- Abcb4 (ATP-binding cassette, sub-family B member 4): ISO from ClinVar PMID:25741868 | treatment, IMP PMID:21209952
- Abcc3 (ATP-binding cassette, sub-family C member 3): ISO from CTD PMID:28108177
- Acot1 (acyl-CoA thioesterase 1): ISO from CTD PMID:28108177
- Acp5 (acid phosphatase 5, tartrate resistant): ISO from ClinVar PMID:21217752
- Actb (actin, beta): ISO from ClinVar PMID:25741868
- Adam3 (ADAM metallopeptidase domain 3): ISO from CTD PMID:28108177
- Adamts5 (ADAM metallopeptidase with thrombospondin type 1 motif 5): ISO from CTD PMID:28108177
- Adamtsl2 (ADAMTS-like 2): ISO from CTD PMID:18677313
- Agl (amylo-1,6-glucosidase, 4-alpha-glucanotransferase): ISO from ClinVar PMID:10655153
- Ahr (aryl-hydrocarbon receptor): ISO from CTD PMID:26278112
- Aire (autoimmune regulator): ISO from ClinVar PMID:25741868
- Akr1d1 (aldo-keto reductase family 1, member D1): ISO from ClinVar PMID:25741868
- Akt1 (Akt serine/threonine kinase 1): ISO from CTD PMID:32045588
- Alb (albumin): ISO from CTD PMID:30026087
- Aldh1b1 (aldehyde dehydrogenase 1 family, member B1): ISO from CTD PMID:28108177
- Angptl4 (angiopoietin-like 4): IDA PMID:15837923
- Arsb (arylsulfatase B): ISO from ClinVar PMID:17458871
- Asah1 (N-acylsphingosine amidohydrolase 1): ISO from ClinVar PMID:25741868
- Ass1 (argininosuccinate synthetase 1): ISO from ClinVar PMID:12815590
- Atg5 (autophagy related 5): ISO from CTD PMID:22491424
- Atg7 (autophagy related 7): ISO from CTD PMID:26483381
- Atp7b (ATPase, copper transporting, beta polypeptide): ISO from ClinVar PMID:22484412
- Atp8b1 (ATPase, class I, type 8B, member 1): ISO from ClinVar PMID:15239083
- Btk (Bruton agammaglobulinemia tyrosine kinase): ISO from ClinVar PMID:11438999
- Cabcoco1 (ciliary associated calcium binding coiled-coil 1): ISO from CTD PMID:28108177
- Camk2a (calcium/calmodulin-dependent protein kinase II alpha): ISO from CTD PMID:28108177
- Capn5 (calpain 5): ISO from ClinVar PMID:28492532
- Cftr (CF transmembrane conductance regulator): ISO from ClinVar PMID:10639207
- Col4a5 (collagen, type IV, alpha 5): ISO from ClinVar PMID:25741868
- Cops3 (COP9 signalosome subunit 3): ISO from CTD PMID:28108177
- Crygd (crystallin, gamma D): ISO from CTD PMID:28108177
- Ctns (cystinosis, nephropathic): ISO from ClinVar PMID:25741868
- Cyba (cytochrome b-245, alpha polypeptide): ISO from CTD PMID:28108177
- Cygb (cytoglobin): ISO from CTD PMID:30026087
- Cyp1a1 (cytochrome P450, family 1, subfamily a, polypeptide 1): ISO from CTD PMID:28108177
- Cyp1a2 (cytochrome P450, family 1, subfamily a, polypeptide 2): ISO from CTD PMID:10445756
- Cyp1b1 (cytochrome P450, family 1, subfamily b, polypeptide 1): ISO from CTD PMID:27036855
- Dapk2 (death-associated protein kinase 2): ISO from CTD PMID:28108177
- Dld (dihydrolipoamide dehydrogenase): ISO from ClinVar PMID:11186938
- Dnmt1 (DNA methyltransferase 1): ISO from ClinVar PMID:28492532
- Dock8 (dedicator of cytokinesis 8): ISO from ClinVar PMID:25741868
- Dscam (DS cell adhesion molecule): ISO from CTD PMID:28108177; ISO from ClinVar PMID:28191889
- Dync2h1 (dynein cytoplasmic 2 heavy chain 1): ISO from ClinVar PMID:23339108
- Ercc6 (excision repair cross-complementing rodent repair deficiency, complementation group 6): ISO from ClinVar PMID:25741868
- Fah (fumarylacetoacetate hydrolase): ISO from ClinVar PMID:11278491
- Fat4 (FAT atypical cadherin 4): ISO from ClinVar PMID:25741868
- Fgf12 (fibroblast growth factor 12): ISO from CTD PMID:28108177
- G6pc1 (glucose-6-phosphatase catalytic subunit 1): ISO from ClinVar PMID:10070617
- Galnt13 (polypeptide N-acetylgalactosaminyltransferase 13): ISO from CTD PMID:28108177
- Galt (galactose-1-phosphate uridyl transferase): ISO from ClinVar PMID:10070616
- Gnb1 (guanine nucleotide binding protein (G protein), beta 1): ISO from ClinVar PMID:28087732
- Gnptab (N-acetylglucosamine-1-phosphate transferase, alpha and beta subunits): ISO from ClinVar PMID:16199547
- Gpc3 (glypican 3): ISO from ClinVar PMID:26321508
- Gpd1 (glycerol-3-phosphate dehydrogenase 1 (soluble)): ISO from ClinVar PMID:25741868
- Gper1 (G protein-coupled estrogen receptor 1): ISO from CTD PMID:30641053
- Gpr155 (G protein-coupled receptor 155): ISO from CTD PMID:28108177
- Gys2 (glycogen synthase 2): ISO from ClinVar PMID:16199547
- Hadhb (hydroxyacyl-CoA dehydrogenase trifunctional multienzyme complex subunit beta): ISO from ClinVar PMID:25741868
- Hdc (histidine decarboxylase): ISO from CTD PMID:28108177
- Hexa (hexosaminidase A): ISO from ClinVar PMID:25741868
- Hmgcs2 (3-hydroxy-3-methylglutaryl-Coenzyme A synthase 2): ISO PMID:10892723
- Hnf1a (HNF1 homeobox A): IMP PMID:28394260
- Ifih1 (interferon induced with helicase C domain 1): ISO from ClinVar PMID:24686847
- Ifna2 (interferon alpha 2): ISO from CTD PMID:31299271
- Ift57 (intraflagellar transport 57): ISO from ClinVar PMID:25741868
- Igkc (immunoglobulin kappa constant): ISO from CTD PMID:28108177
- Kcnq2 (potassium voltage-gated channel, subfamily Q, member 2): ISO from ClinVar PMID:25741868
- Keap1 (kelch-like ECH-associated protein 1): ISO from CTD PMID:30026087
- Klf11 (Kruppel-like transcription factor 11): ISO from CTD PMID:28108177
- Kmt2e (lysine (K)-specific methyltransferase 2E): ISO from ClinVar PMID:25741868
- Krt90 (keratin 90): EXP from CTD PMID:28108177
- Ldlr (low density lipoprotein receptor): ISO from CTD PMID:37459939
- Lep (leptin): ISO from CTD PMID:19716478
- Lepr (leptin receptor): ISO from CTD PMID:23038009
- Lrba (LPS-responsive beige-like anchor): ISO from ClinVar PMID:25741868
- Lrrcc1 (leucine rich repeat and coiled-coil domain containing 1): ISO from ClinVar PMID:25741868
- Mapk14 (mitogen-activated protein kinase 14): ISO from CTD PMID:30026087
- Mboat2 (membrane bound O-acyltransferase domain containing 2): ISO from CTD PMID:28108177
- Med12 (mediator complex subunit 12): ISO from ClinVar PMID:25741868
- Mefv (Mediterranean fever): ISO from ClinVar PMID:10090880
- Met (met proto-oncogene, receptor tyrosine kinase): ISO from CTD PMID:32045588
- Mir192 (microRNA 192): ISO from CTD PMID:28483554
- Mlc1 (megalencephalic leukoencephalopathy with subcortical cysts 1 homolog (human)): ISO from CTD PMID:28108177
- Mmaa (methylmalonic aciduria (cobalamin deficiency) type A): ISO from ClinVar PMID:15523652
- Mrtfb (myocardin related transcription factor B): ISO from ClinVar PMID:37013900
- mt-Tl1 (tRNA leucine 1, mitochondrial): ISO from ClinVar PMID:10799437
- Mtor (mechanistic target of rapamycin kinase): ISO from CTD PMID:30641053
- Mttp (microsomal triglyceride transfer protein): ISO from ClinVar PMID:25741868
- Myo1b (myosin IB): ISO from CTD PMID:28108177
- Myo5b (myosin VB): ISO from ClinVar PMID:25741868
- Naglu (alpha-N-acetylglucosaminidase (Sanfilippo disease IIIB)): ISO from ClinVar PMID:10094189
- Nbas (neuroblastoma amplified sequence): ISO from ClinVar PMID:25741868
- Neb (nebulin): ISO from ClinVar PMID:16199547
- Nfe2l2 (nuclear factor, erythroid derived 2, like 2): IMP PMID:32105670; ISO from CTD PMID:30026087
- Nos2 (nitric oxide synthase 2, inducible): ISO from CTD PMID:30026087
- Nos3 (nitric oxide synthase 3, endothelial cell): ISO from CTD PMID:30026087
- Nr1h2 (nuclear receptor subfamily 1, group H, member 2): ISO from CTD PMID:28108177
- Nr1h4 (nuclear receptor subfamily 1, group H, member 4): ISO from CTD PMID:29142166
- Nr1i2 (nuclear receptor subfamily 1, group I, member 2): ISO from CTD PMID:23607986
- Nr1i3 (nuclear receptor subfamily 1, group I, member 3): ISO from CTD PMID:23607986
- Nr5a2 (nuclear receptor subfamily 5, group A, member 2): ISO from CTD PMID:29515023
- Nsd2 (nuclear receptor binding SET domain protein 2): ISO from ClinVar PMID:23823660
- Nus1 (NUS1 dehydrodolichyl diphosphate synthase subunit): ISO from ClinVar PMID:25741868
- Pepd (peptidase D): ISO from CTD PMID:16470701
- Pex6 (peroxisomal biogenesis factor 6): ISO from ClinVar PMID:15542397
- Phka2 (phosphorylase kinase alpha 2): ISO from ClinVar PMID:10330341
- Phkb (phosphorylase kinase beta): ISO from ClinVar PMID:25741868
- Phkg2 (phosphorylase kinase, gamma 2 (testis)): ISO from ClinVar PMID:25741868
- Pla2g6 (phospholipase A2, group VI): ISO from ClinVar PMID:25741868
- Polr3a (polymerase (RNA) III (DNA directed) polypeptide A): ISO from ClinVar PMID:25741868
- Ppara (peroxisome proliferator activated receptor alpha): ISO from CTD PMID:14982965
- Prss35 (serine protease 35): ISO from CTD PMID:28108177
- Pten (phosphatase and tensin homolog): IMP PMID:15199412; ISO from ClinVar PMID:21194675
- Ptpn11 (protein tyrosine phosphatase, non-receptor type 11): ISO from ClinVar PMID:11992261
- Pygl (liver glycogen phosphorylase): IAGP PMID:17705025; IAGP PMID:21646031; ISO from ClinVar PMID:25741868
- Rab27a (RAB27A, member RAS oncogene family): ISO from ClinVar PMID:22475297
- Rela (Rela proto-oncogene, NFKB subunit): ISO from CTD PMID:30026087
- Rit1 (Ras-like without CAAX 1): ISO from ClinVar PMID:25049390
- Rpl11 (ribosomal protein L11): ISO from ClinVar PMID:19061985
- Sbds (SBDS ribosome maturation factor): ISO from ClinVar PMID:12496757
- Sbspon (somatomedin B and thrombospondin, type 1 domain containing): ISO from CTD PMID:28108177
- Septin9 (septin 9): ISO from ClinVar PMID:25741868
- Sesn2 (sestrin 2): ISO from CTD PMID:28209544
- Setx (senataxin): ISO from ClinVar PMID:25741868
- Slc17a5 (solute carrier family 17 (anion/sugar transporter), member 5): ISO from ClinVar PMID:24767253
- Slc29a3 (solute carrier family 29 (nucleoside transporters), member 3): ISO from CTD PMID:20140240
- Slc37a4 (solute carrier family 37 (glucose-6-phosphate transporter), member 4): ISO from ClinVar PMID:25741868
- Slc45a2 (solute carrier family 45, member 2): ISO from ClinVar PMID:25741868
- Smarcal1 (SNF2 related chromatin remodeling ATPase like 1): ISO from ClinVar PMID:11799392
- Smpd1 (sphingomyelin phosphodiesterase 1, acid lysosomal): ISO from ClinVar PMID:22796693
- Snap29 (synaptosomal-associated protein 29): ISO from ClinVar PMID:15968592
- Snapc4 (small nuclear RNA activating complex, polypeptide 4): ISO from ClinVar PMID:36965478
- Stac3 (SH3 and cysteine rich domain 3): ISO from CTD PMID:28108177
- Tgfb1 (transforming growth factor, beta 1): ISO from CTD PMID:30026087
- Tnfrsf13b (tumor necrosis factor receptor superfamily, member 13b): ISO from ClinVar PMID:16007086
- Trim37 (tripartite motif-containing 37): ISO from CTD PMID:14757854
- Trmt1 (tRNA methyltransferase 1): ISO from ClinVar PMID:25741868
- Trmu (tRNA 5-methylaminomethyl-2-thiouridylate methyltransferase): ISO from ClinVar PMID:19732863
- Umod (uromodulin): ISO from ClinVar PMID:25741868
- Usp53 (ubiquitin specific peptidase 53): ISO from ClinVar PMID:25741868
- Vwf (Von Willebrand factor): ISO from ClinVar PMID:25741868
- Yars1 (tyrosyl-tRNA synthetase 1): ISO from ClinVar PMID:25741868

Genes annotated directly: ISO from ClinVar (8):
Myrf, Rhag, Npr2, Eif2s3x, Gldc, Phip, Masp2, Arid1b

Further genes annotated to more specific terms (2):
- Slc2a1 (solute carrier family 2 (facilitated glucose transporter), member 1)
- Spin4 (spindlin family, member 4)
